GO term: microtubule anchoring at mitotic spindle pole body
Species: Aspergillus nidulans FGSC A4
Database: Gene Ontology annotations
Description: Any process in which a microtubule is maintained in a specific location in a cell by attachment to a mitotic spindle pole body. Microtubules attach to spindle pole bodies at the minus end.
Identifier: GO:1990810
Parent terms: is a microtubule anchoring at spindle pole body; is a microtubule cytoskeleton organization involved in mitosis; part of mitotic spindle assembly
Aspect: biological process
Evidence codes: IEA electronic annotation

Genes annotated directly (1):
- klpA: involved in, IEA
